Organism: Homo sapiens
Source: miEAA, NPInter precursor

microRNAs (3):
hsa-mir-148a hsa-mir-148b hsa-mir-99a

microRNA set: NDUFA13
